microRNA set: GO0031146 scf dependent proteasomal ubiquitin dependent protein catabolic process
Species: Mus musculus
Database: miEAA, miRWalk GO mature

microRNAs (13):
- mmu-miR-136-5p
- mmu-miR-149-5p
- mmu-miR-181a-5p
- mmu-miR-223-3p
- mmu-miR-25-3p
- mmu-miR-26a-5p
- mmu-miR-301b-3p
- mmu-miR-30e-5p
- mmu-miR-324-3p
- mmu-miR-340-5p
- mmu-miR-362-5p
- mmu-miR-541-5p
- mmu-miR-9-5p
